# TSHZ2 (teashirt zinc finger homeobox 2)

Organism: Homo sapiens
Source: ChEA3 tissue library, skin
Content: genes co-expressed with the factor in samples of this tissue

Co-expressed genes (300):
ELMO1, SMG1, KMT2C, REL, AP000769.1, NKTR, CFLAR, HLA-DQA1, NOTCH2NLA, NAIP, VPS13C, SMARCA2, ZNF736, ARID1B, MON2, TET2, TIGD1, MDM4, BIRC6, ABCC9, SFT2D2, SMG1P1, DDX17, CCDC144BP, ASH1L,
ANK3, MPV17L, KMT2A, BTAF1, UBN2, ALPK1, PLD1, SMG1P3, BAZ2B, PARP8, NPIPB4, ITPR2, ANKHD1, FAM241A, OGT, USP34, GOLGA2P5, ERVW-1, FNBP4, ST8SIA4, ATAD2B, SCART1, NOPCHAP1, MYSM1, HECTD4,
BRWD1, MYCBP2, XRN1, ZC3H6, SZT2, ELK4, RP11-124L9.2, HELB, TAF1, RABGAP1L, PPP1R12B, AGO3, VPS13B, ANKH, BOD1L1, UTRN, RBM39, RBM33, ABCA9, KYNU, ANKRD12, TCAF2, PFN1P2, MEOX2, STARD9,
DDHD1, ZBTB37, ARHGEF6, MARCHF1, ZNF780B, DNM3, ZNF800, TEX9, N4BP2L2, BRAF, SPDYE16, KDM4C, ABCA6, KIAA1328, AKAP13, B4GALNT2, CARINH, SFMBT2, VPS13A, LRRC37A4P, VPS13D, LDLRAD4, THADA, BLTP1, DNHD1,
CIITA, RP11-848G14.5, MRTFB, SYNE2, RALGAPA1, NFX1, CCDC125, TENM1, POLR1HASP, POLR2J3, LY75, SHISA9, TUT4, RPAP2, ATXN7, PNRC1, ZFC3H1, ZNF91, SCAF11, FGF13, ZNF471, SPG11, RASGRP1, MACF1, PRKCH,
RNPC3, ATF7IP, PLEKHG1, RYR2, ATP8B4, SHPRH, SMAD2, PRDM2, ZNF670-ZNF695, SESN3, NPIPB9, RP11-1023L17.1, AHSA2P, ENTPD1, APOL4, RC3H1, PNISR, FBXL20, CHD6, SSH2, CYB5R4, HERC1, WDR26, SMG1P5, MORC4,
ATXN3, GOLGA8A, MS4A6A, TRIM66, LRBA, KDM7A, NR2C2, AC024560.3, NCKAP1L, ZNF431, ZFPM2, BRD10, ATG2B, CLN5, TNRC6B, AFF1, DNM1, LNPEP, CDON, UBR5, TBC1D4, KLF8, RAPGEF6, ZNF638, DOCK4,
RNF213, MED13, PLXDC2, CD163, CLIP1, ATF7IP2, CACNB4, ITGA9, PHYKPL, ATP9B, ATP10B, TIAM1, CLEC2D, FOXN3, MAP3K2, NFAT5, NIPBL, RELCH, POTEI, UNC80, WDPCP, POLR2J2, SEMA4D, OPHN1, DOCK8,
ARAP2, NBPF19, TRAF3IP3, JAK2, SELENOP, DENND11, RORA, MYORG, SOS1, ZNF519, SPICE1, CCDC30, SVIL, KATNAL2, ACP6, ARHGAP30, NCOA1, WASH5P, ENOSF1, ZNF506, CDK13, ARFGEF1, FTO, PARP15, ADAM28,
BX004987.1, DUXAP9, MPEG1, ADAM32, CSF2RB, TTC39B, NPIPB5, ZNF37BP, DDI2, SLC2A5, SYNRG, PARM1, FSIP2, NTRK2, PCDHA4, BCAS3, MED13L, NCOA2, FRK, CLIP4, DMAC2L, DENND4C, ASXL2, KMT2E, SLC24A3,
ECM2, FRYL, LRRC37A2, CREBZF, SHROOM4, ZNF37A, TPTEP1, HIPK3, PHF14, SUCLG2P4, CLEC7A, CENPC, NFATC3, ITPR1, ANKRD36, LUC7L3, PCF11, INTU, TTC34, IL16, RP13-492C18.2, SPTLC3, WDFY3, PLEKHA1, NFIB,
ZNF493, RGPD2, OR8B6P, SREK1, KIAA1217, PPM1L, RALGAPA2, IKZF1, JMY, PIK3C2B, ATM, BAGE2, HOOK3, AKAP9, CD84, ZNF280D, PRRC2C, C12orf76, GOLGA2P11, TMTC2, CD74, NCOR1, ZEB2, EXPH5, SNX20
